# hyaline body myopathy

Organism: Homo sapiens
Source: DISEASES (Jensen lab), knowledge channel; confidence from 1 to 5

A congenital myopathy characterized by accumulation of ATPase and antibody positive myosin in hyaline subsarcolemmal bodies in type I muscle fibers and a variable development of muscle weakness that has material basis in mutation in MYH7 on 14q11.2.

Genes annotated directly (1):
- MYH7 (myosin heavy chain 7): confidence 5, MedlinePlus

Identifier: DOID:0111267
Synonyms: myosin storage myopathy
Parent terms: is a congenital myopathy
